# TG(14:1(9Z)/20:4(5Z,8Z,11Z,14Z)/20:4(5Z,8Z,11Z,14Z))

Organism: Homo sapiens
Source: Harmonizome dataset HMDB Metabolites of Enzymes
Set type: metabolite
Association: protein-metabolite associations by manual literature curation
Measurement: association by literature curation

Genes (34):
- APOB (apolipoprotein B)
- MTTP (microsomal triglyceride transfer protein)
- APOA4 (apolipoprotein A4)
- LPL (lipoprotein lipase)
- DGAT1 (diacylglycerol O-acyltransferase 1)
- PNPLA4 (patatin like domain 4, phospholipase and triacylglycerol lipase)
- PLB1 (phospholipase B1)
- CD36 (CD36 molecule (CD36 blood group))
- MGLL (monoglyceride lipase)
- LIPE (lipase E, hormone sensitive type)
- APOA1 (apolipoprotein A1)
- MOGAT1 (monoacylglycerol O-acyltransferase 1)
- APOE (apolipoprotein E)
- CEL (carboxyl ester lipase)
- APOC3 (apolipoprotein C3)
- PNLIP (pancreatic lipase)
- MOGAT2 (monoacylglycerol O-acyltransferase 2)
- CPT2 (carnitine palmitoyltransferase 2)
- APOA5 (apolipoprotein A5)
- DGAT2 (diacylglycerol O-acyltransferase 2)
- CPT1A (carnitine palmitoyltransferase 1A)
- LIPF (lipase F, gastric type)
- LIPG (lipase G, endothelial type)
- PNLIPRP2 (pancreatic lipase related protein 2 (gene/pseudogene))
- MOGAT3 (monoacylglycerol O-acyltransferase 3)
- CES1 (carboxylesterase 1)
- SLC27A1 (solute carrier family 27 member 1)
- P4HB (prolyl 4-hydroxylase subunit beta)
- PNPLA3 (patatin like domain 3, 1-acylglycerol-3-phosphate O-acyltransferase)
- CETP (cholesteryl ester transfer protein)
- LIPA (lipase A, lysosomal acid type)
- LIPC (lipase C, hepatic type)
- PNLIPRP1 (pancreatic lipase related protein 1)
- CPT1B (carnitine palmitoyltransferase 1B)

Link: http://www.hmdb.ca/metabolites/HMDB48173
